# sex hormone-binding globulin

Organism: Homo sapiens
Source: Harmonizome dataset GAD Gene-Disease Associations
Set type: disease
Association: gene-disease associations curated from genetic association studies
Measurement: genetic association by data aggregation from genome-wide association and other genetic association studies

A glycoprotein migrating as a beta-globulin. Its molecular weight, 52,000 or 95,000-115,000, indicates that it exists as a dimer. The protein binds testosterone, dihydrotestosterone, and estradiol in the plasma. Sex hormone-binding protein has the same amino acid sequence as ANDROGEN-BINDING PROTEIN. They differ by their sites of synthesis and post-translational oligosaccharide modifications.. http://en.wikipedia.org/wiki/Sex_hormone-binding_globulin (Experimental Factor Ontology, EFO_0003941)

Genes (2):
OSBPL1A, POLR2A
